Organism: Homo sapiens
Source: MSigDB 2026.2.Hs, GO biological process

Members (7):
WNT3A, DKK1, MESP1, PAX2, SIX2, HOXA11, EYA2

Set: GOBP_MESODERMAL_CELL_FATE_SPECIFICATION
mesodermal cell fate specification
Exact source: GO:0007501
